Organism: Homo sapiens
Source: miEAA, GO Annotations indirect mature

microRNAs (221):
hsa-miR-1207-5p, hsa-miR-1228-3p, hsa-miR-1234-3p, hsa-miR-125a-3p, hsa-miR-125b-2-3p, hsa-miR-127-5p, hsa-miR-1273h-5p, hsa-miR-128-3p, hsa-miR-1283, hsa-miR-1305, hsa-miR-140-3p, hsa-miR-1468-3p, hsa-miR-148a-3p, hsa-miR-149-3p, hsa-miR-150-5p, hsa-miR-185-5p, hsa-miR-186-3p, hsa-miR-18a-5p, hsa-miR-1909-3p, hsa-miR-190a-3p, hsa-miR-1915-5p, hsa-miR-193b-3p, hsa-miR-19a-3p, hsa-miR-19b-3p, hsa-miR-200b-3p,
hsa-miR-200c-3p, hsa-miR-20a-5p, hsa-miR-2115-5p, hsa-miR-2116-3p, hsa-miR-216a-3p, hsa-miR-216b-5p, hsa-miR-2277-3p, hsa-miR-2355-5p, hsa-miR-23a-5p, hsa-miR-23b-5p, hsa-miR-30b-3p, hsa-miR-3150b-3p, hsa-miR-3192-5p, hsa-miR-324-5p, hsa-miR-331-5p, hsa-miR-335-3p, hsa-miR-335-5p, hsa-miR-3620-3p, hsa-miR-3667-3p, hsa-miR-3671, hsa-miR-3681-3p, hsa-miR-3681-5p, hsa-miR-3689a-3p, hsa-miR-3689b-3p, hsa-miR-3689c,
hsa-miR-3689d, hsa-miR-3691-5p, hsa-miR-3714, hsa-miR-377-3p, hsa-miR-378a-3p, hsa-miR-378a-5p, hsa-miR-379-3p, hsa-miR-380-3p, hsa-miR-3914, hsa-miR-3922-5p, hsa-miR-3934-5p, hsa-miR-3977, hsa-miR-411-3p, hsa-miR-412-3p, hsa-miR-423-5p, hsa-miR-4270, hsa-miR-4278, hsa-miR-429, hsa-miR-4292, hsa-miR-4300, hsa-miR-4306, hsa-miR-4421, hsa-miR-4427, hsa-miR-4433b-3p, hsa-miR-4441,
hsa-miR-4457, hsa-miR-4462, hsa-miR-4467, hsa-miR-448, hsa-miR-4495, hsa-miR-451a, hsa-miR-4632-3p, hsa-miR-4644, hsa-miR-4678, hsa-miR-4685-5p, hsa-miR-4688, hsa-miR-4689, hsa-miR-4691-5p, hsa-miR-4698, hsa-miR-4704-3p, hsa-miR-4705, hsa-miR-4710, hsa-miR-4713-5p, hsa-miR-4722-5p, hsa-miR-4724-5p, hsa-miR-4728-5p, hsa-miR-4731-3p, hsa-miR-4736, hsa-miR-4747-5p, hsa-miR-4753-5p,
hsa-miR-4762-5p, hsa-miR-4763-3p, hsa-miR-4764-5p, hsa-miR-4784, hsa-miR-4787-5p, hsa-miR-4801, hsa-miR-484, hsa-miR-486-3p, hsa-miR-5011-5p, hsa-miR-502-5p, hsa-miR-504-5p, hsa-miR-511-5p, hsa-miR-516a-3p, hsa-miR-516b-3p, hsa-miR-5192, hsa-miR-5196-5p, hsa-miR-532-3p, hsa-miR-548a-5p, hsa-miR-548ab, hsa-miR-548ad-5p, hsa-miR-548ae-5p, hsa-miR-548aj-5p, hsa-miR-548ak, hsa-miR-548am-5p, hsa-miR-548ap-5p,
hsa-miR-548aq-5p, hsa-miR-548ar-5p, hsa-miR-548as-5p, hsa-miR-548au-5p, hsa-miR-548aw, hsa-miR-548ay-5p, hsa-miR-548b-5p, hsa-miR-548bb-5p, hsa-miR-548c-5p, hsa-miR-548d-5p, hsa-miR-548f-5p, hsa-miR-548g-5p, hsa-miR-548h-5p, hsa-miR-548i, hsa-miR-548j-5p, hsa-miR-548o-5p, hsa-miR-548w, hsa-miR-548x-5p, hsa-miR-548y, hsa-miR-5585-3p, hsa-miR-559, hsa-miR-5591-5p, hsa-miR-5699-3p, hsa-miR-586, hsa-miR-607,
hsa-miR-6083, hsa-miR-6085, hsa-miR-6090, hsa-miR-6132, hsa-miR-6134, hsa-miR-615-3p, hsa-miR-634, hsa-miR-640, hsa-miR-6721-5p, hsa-miR-6722-3p, hsa-miR-6726-5p, hsa-miR-6730-3p, hsa-miR-6743-5p, hsa-miR-6747-3p, hsa-miR-6748-3p, hsa-miR-6749-3p, hsa-miR-675-3p, hsa-miR-6754-5p, hsa-miR-6770-3p, hsa-miR-6777-3p, hsa-miR-6779-5p, hsa-miR-6780a-5p, hsa-miR-6785-5p, hsa-miR-6789-5p, hsa-miR-6790-3p,
hsa-miR-6791-5p, hsa-miR-6792-3p, hsa-miR-6799-5p, hsa-miR-6808-5p, hsa-miR-6813-5p, hsa-miR-6815-5p, hsa-miR-6820-5p, hsa-miR-6821-3p, hsa-miR-6824-5p, hsa-miR-6826-5p, hsa-miR-6827-5p, hsa-miR-6830-3p, hsa-miR-6836-5p, hsa-miR-6837-5p, hsa-miR-6840-3p, hsa-miR-6841-3p, hsa-miR-6843-3p, hsa-miR-6848-3p, hsa-miR-6849-5p, hsa-miR-6851-5p, hsa-miR-6858-5p, hsa-miR-6865-5p, hsa-miR-6871-5p, hsa-miR-6879-5p, hsa-miR-6883-5p,
hsa-miR-6886-5p, hsa-miR-6893-5p, hsa-miR-7106-5p, hsa-miR-7107-5p, hsa-miR-7113-5p, hsa-miR-7150, hsa-miR-7152-5p, hsa-miR-7162-5p, hsa-miR-764, hsa-miR-765, hsa-miR-7705, hsa-miR-7854-3p, hsa-miR-8065, hsa-miR-8084, hsa-miR-8485, hsa-miR-873-5p, hsa-miR-888-3p, hsa-miR-920, hsa-miR-92a-3p, hsa-miR-940, hsa-miR-9500

microRNA set: lung epithelium development (GO:0060428)
